FOLR1
Homo sapiens, Harmonizome dataset Pathway Commons Protein-Protein Interactions

folate receptor 1 (adult). The protein encoded by this gene is a member of the folate receptor family. Members of this gene family bind folic acid and its reduced derivatives, and transport 5-methyltetrahydrofolate into cells. This gene product is a secreted protein that either anchors to membranes via a glycosyl-phosphatidylinositol linkage or exists in a soluble form. Mutations in this gene have been associated with neurodegeneration due to cerebral folate transport deficiency. Due to the presence of two promoters, multiple transcription start sites, and alternative splicing, multiple transcript variants encoding the same protein have been found for this gene. [provided by RefSeq, Oct 2009] (NCBI Entrez Gene Database, 2348)

Link: http://www.ncbi.nlm.nih.gov/gene/2348
Set type: interacting protein
Association: protein-protein associations from low-throughput or high-throughput protein-protein interaction data
Measurement: association by data aggregation

Genes (259):
CD109, NCAPH2, PLOD3, SERPINA1, DYNC1I2, HSPA13, CD44, RTN4RL2, SKP2, HNRNPH1, ECE1, DAG1, ALDH18A1, HLA-A, EFTUD2, CUL3, CA2, GNG12, TUBB4A, CRTAP, TPBG, SEL1L, IRAK3, BTD, PLA2G15,
PPP1CA, A2M, AAR2, CDKN1B, PROCR, ENG, ESPL1, PRPF8, SPRR2B, CDKN1C, TXNDC15, PSMB2, STOM, PHGDH, LAMA5, HEXA, SPRR2E, TJP1, CCNA2, DYNLL1, SERPINB5, DDX5, PLOD1, WEE1, BSG,
PGK1, CSNK1A1L, DYNC1LI1, DNASE2, ABCG2, AURKA, NUP210, ARF4, NEXN, ITGB1, NPC1, BTN2A1, PKM, JCHAIN, PPFIA3, GNS, SQSTM1, P4HTM, CAPZA2, DYNC1LI2, TPP1, MARCKS, TSPEAR, GNAI1, NCSTN,
PPP1R12A, PDLIM7, PDIA6, HNRNPA1, CD59, PIGS, CLN5, EXOC3, M6PR, SETD3, GBA1, NCEH1, CTSD, ITGA3, HNRNPCL1, MAN2B1, SPECC1, TRIM29, ADNP, IMPDH2, CCNB1, RCN2, P4HB, LAMP1, KIF24,
DPP7, VTN, PACSIN3, CDC23, FLOT2, TUBB, ANAPC4, COG7, HYOU1, POFUT4, SKP1, SACK1H, SNRNP40, CDC27, RRAS2, ANAPC7, CBX1, EIF4A1, SPTBN2, CDC25C, CDK5, TYMP, MPZL1, SACK1B, SSBP1,
POC1B, DYNLRB1, ANXA8L1, PODXL2, RCN1, PIGT, HNRNPU, PIGR, VPS37C, LGALS1, RPA2, ANAPC2, HNRNPA1L2, ASAH1, PPL, TREML2, TPM2, RBMX, CEP76, EYS, PCYOX1, CORO1C, DSG2, ANXA4, NOMO1,
MISP, GNAI3, GUSB, IGF2R, GNB4, ALPP, UBC, DYNLT1, LNPEP, PKMYT1, PPT1, ACTR3, CDK17, SLC3A2, SUMF1, GSR, PSAP, EXOC4, HSBP1, LGALS3BP, IDE, CLU, ACTR1A, GNAI2, RAI14,
CSNK1A1, STT3A, TRIM69, PLOD2, SIAE, STT3B, IQGAP1, APMAP, CKS1B, CCNB2, PALM2AKAP2, ANAPC1, PPIA, CPM, ATP1B3, ITGA5, ANXA8, PLXNB2, AGO2, CLPTM1, GDI2, LAMP2, SUN2, FBN1, SCARB1,
SPRR2A, CEP192, CSPG4, GNAS, CCNO, ALPG, GNB1, SNRNP200, EMC1, CD55, MAD1L1, DCTN1, FKBP10, LAMC1, P3H1, ACP2, ADGRE5, CKS2, COL5A1, LYN, ATP6AP1, NSUN2, CD276, POC1A, LYPD3,
ITGAV, P4HA1, ERO1A, COLGALT1, CDK1, LGALS3, SVIL, FKBP9, CPS1, EZR, FLOT1, RAB10, TPM1, SCARB2, DSG1, ANPEP, TMX3, TFRC, SSR1, L1CAM, CD36, RPL17, GPRC5A, SGSH, TMOD3,
GLMP, DCTN4, COG5, FYN, GAA, DYNC1H1, GAPDH, SLC1A5, GNB2
